Organism: Homo sapiens
Source: DSigDB
Evidence: PubChem bioassay activity

Targets (1):
- ABCB1 (ATP binding cassette subfamily B member 1)

Compound: (+)-MK-801 hydrogen maleate
